Transcription factor: POU4F3 (POU class 4 homeobox 3)
Species: Homo sapiens
Database: ChEA3 tissue library, urinary
Content: genes co-expressed with the factor in samples of this tissue

Co-expressed genes (300):
P2RX3, AC017104.4, DRGX, PPIAP21, GHC-602D8.2, RTN1, SYT4, TUBA1A, GFRA3, RPL22P5, MYL12BP1, WDR38, PRR32, CNTN2, PRDM12, MARK2P9, RP11-576N17.4, RP11-38J22.2, DADB-127H9.10, HSFY3P, RP3-336K20__B.2, TMEM183AP1, MYOD1, WNT1, PRG3,
MREGP1, RP5-891H21.5, ZNF285BP, MYBPH, APLP1, NEFL, MYMK, PHB1P5, CTB-161J7.2, RPL34P22, IGDCC3, RP11-496I2.4, GNG3, SLC25A1P1, NHLH1, RP11-368N21.1, CPXM1, USP11, CNTF, CT45A11P, RP11-320J16.1, PPP1R17, H3-3B, RP11-93O14.1, PRR18,
AC005682.6, IFIT1P1, TRAPPC13P1, RP11-460N20.7, MLLT11, PRMT6, AC005740.4, DBIP2, PCDHB2, GNG13, RP11-144H23.2, PNMA1, CBFB, GUCA1B, RP11-1021O19.2, FZD9, MRS2, TOB2P1, KRT18P17, OLIG3, RP11-121C1.1, AAR2, RP1-151B14.9, FOXD1, FOXD4L3,
FDPSP8, FOXO3B, ACTG1, FNDC3CP, FEV, FOXD4L1, TMEFF2, CDK5R2, HUS1B, HMX1, RPL29P19, RP11-504P24.5, CHST8, MORF4L2, GBX2, AC114776.1, BCAR1P1, DCLRE1B, RP4-597N16.1, ACTC1, NCAN, RARRES2P1, AL022345.7, FOXD4L4, UBL4B,
CHRND, RNF152P1, NBPF13P, RP11-461O14.3, NGFR, RP1-253B10.2, B3GALT6, AF238380.8, HSPA8, ZNF574, RPL12P10, INTS5, ATP6V1G1P2, SLC35A4, HMGB1P19, PUF60, RP11-552E4.2, HOMER2P2, MYF6, HNRNPK, DBF4P1, CKLF-CMTM1, CTD-2033A16.2, FOXD4, RP5-827C21.1,
HMGN1P13, PLK1, RP11-751K21.1, HNRNPFP1, ZFP64P1, RP11-49I11.3, PLAC8L1, KRT18P37, FUBP3, YTHDF1, RP11-713C19.2, DAXX, UTF1, EDC3, POMGNT2, NANOGNBP3, AC006538.4, RP11-296P7.4, RP6-186E3.1, KREMEN2, RP11-361F15.5, KRT18P42, RHEB, RP11-121C6.4, CDK5R1,
LMNB2, RPL30P12, AC002310.13, RP11-166J5.1, LPCAT2BP, POM121L3P, ZSCAN5C, PPP4C, DPH2, RECQL, SEPTIN7P4, KBTBD4, ARL2BPP1, DOLK, VTA1, STRAP, RP5-1128N12.2, CCDC116, SEPTIN7P5, POM121L8P, SACK1D, TBL3, SMN1, ACTG1P16, FAM90A8,
RP11-471L13.3, RP5-905H7.10, FOXD4L6, AL050303.12, SMG8, RP11-424C20.2, AC129492.1, RP4-559A3.7, PIEZO1P2, RP11-50B3.1, FRMD8P1, WNT10B, ZNF473, VGLL2, RP11-356O22.4, CCT6P4, KSR1P1, HNRNPCL3, CASP3, INSM1, TSN, NUTF2P8, ZNF598, RP11-593P24.4, MYL11,
HMGB1P48, RPL5P7, TCF3, XRCC6, TIGD3, SGTA, FEM1AP1, MAGED2, PDRG1, RP11-227D13.2, CERS1, RBM18, NKX3-2, ISL1, ALG1L14P, RHBDL3, ZNF703, RP11-296L22.7, TMEM31, KRT18P25, CEP57L1P1, ADAT3, GRIN3B, TBCC, OR9G1,
NTF6A, GSC2, KB-1410C5.1, NOC2L, E2F7, PHF13, FRG2EP, SPSB4, RP11-533F5.2, PRR7, SLBP, ARHGDIA, RPS2P52, CCDC184, KPNA2, FAM90A9, FOXE3, AC127383.1, MINPP1, ARID3C, FBXL14, SURF4, CDC20, RP11-552O4.2, CDCA5,
RP11-467L19.11, LTA, RBM20, AC098826.4, C4orf46, CALU, DUSP14, BYSL, ZNF696, RP11-377D9.1, BHLHA9, TBL2, YTHDF2, RP11-224O19.5, RP11-274J15.2, XRCC6P2, RP11-158D2.1, KRT8P11, CATSPERQ, PKMP3, TOR1A, AF131216.1, CTC-412M14.6, THAP10, PLA2G12AP1,
HEPN1, C8orf33, WASF1, MRPS21P6, CCL1, RP5-837M10.1, AC002310.11, TPX2, ABT1, ZNF807P, C10orf88, RP11-565P22.6, RP3-469D22.1, GTSE1, PRPF4, IL17B, NHP2P2, TMEFF1, PSMD3, DUS3L, FBXL19, TUBA1B, LRRC59, MLF2, PSMB2
